Enterochromaffin cells
Homo sapiens, PanglaoDB

Organ: GI tract
Germ layer: Endoderm

Canonical markers (12):
TRPA1, REG4, FGF1, AFP, LMX1A, ADM, ADGRG4, SLC18A1, CRH, PIEZO2, TPH1, GJB1
